babo
Drosophila melanogaster, FlyEnrichr library GO Biological Process 2018

Set type: genes annotated to a Gene Ontology biological process

Genes (38):
- sim (single-minded)
- BuGZ (Bub3 interacting GLEBS and Zinc finger domain protein)
- Lis-1 (Lissencephaly-1)
- Rab5 (Rab5)
- exex (extra-extra)
- shg (shotgun)
- Stlk (Ste20-like kinase)
- crb (crumbs)
- Gnf1 (Germ line transcription factor 1)
- nanos (nanos)
- Ulp1 (Ulp1)
- Mical (Molecule interacting with CasL)
- fs(1)h (female sterile (1) homeotic)
- Tm1 (Tropomyosin 1)
- ena (enabled)
- acj6 (abnormal chemosensory jump 6)
- shn (schnurri)
- Dronc (Death regulator Nedd2-like caspase)
- CG8765 (uncharacterized protein)
- CG4328 (uncharacterized protein)
- CG16974 (uncharacterized protein)
- CG4842 (uncharacterized protein)
- tsr (twinstar)
- Rac1 (Rac1)
- oc (ocelliless)
- CG1463 (uncharacterized protein)
- Dref (DNA replication-related element factor)
- nompA (no mechanoreceptor potential A)
- dally (division abnormally delayed)
- ems (empty spiracles)
- Gtp-bp
- WASp (WASp)
- tau (tau)
- Cdk5alpha (Cdk5 activator-like protein)
- vvl (ventral veins lacking)
- Ube3a (Ubiquitin protein ligase E3A)
- Girdin (girdin)
- chn (charlatan)
